Macrotia
Homo sapiens, Harmonizome dataset DisGeNET Gene-Disease Associations

Median longitudinal ear length greater than two standard deviations above the mean and median ear width greater than two standard deviations above the mean (objective); or, apparent increase in length and width of the pinna (subjective). (Human Phenotype Ontology, HP_0000400)

Link: https://www.disgenet.org/browser/0/1/0/C0152421
Set type: disease
Association: gene-disease associations curated from genetic association studies
Measurement: genetic association by data aggregation from genome-wide association and other genetic association studies

Genes (187):
MGP, RAP1B, BSCL2, EZH2, ACTL6B, PIEZO2, ZBTB20, AGPAT2, SLC2A1, NIPBL, CTU2, SMC1A, FGFR2, NAA10, APC2, UBE2A, OSGEP, MBTPS1, TRIO, TAFAZZIN, MAN2B1, GPR101, SIN3A, PCLO, PTEN,
CHRNA1, TBL2, RAB18, BRAF, GRIA3, SLC2A10, PHGDH, MMACHC, AP3D1, EIF2S3, PTDSS1, SALL1, KCNJ1, LAGE3, KIF1A, SETD5, CWC27, UBA1, HNRNPK, PRUNE1, AKT1, DENND5A, RHOBTB2, SETD2, NBN,
ZMPSTE24, AEBP1, TRPS1, SYNGAP1, PHIP, TENM3, ALDH18A1, MAP2K1, TBX22, HERC1, CHRNA7, CLIP2, GLI2, PAK3, NALCN, PSMB8, AHSG, TBC1D20, NEXMIF, EED, NDP, CBL, RERE, PTCH1, TBC1D23,
FLNA, NDE1, DPF2, FMR1, ABL1, SMC3, ABCC8, CEP120, RBMX, MBTPS2, WDR73, MAP2K2, NUP133, PHF6, ALG3, MGAT2, ANKRD11, ALKBH8, DDX3X, KIFBP, FAR1, CASK, NECTIN1, GTF2I, NHS,
TOE1, RAP1A, OPHN1, DZIP1L, ADAMTSL1, KMT2A, PSAT1, HHAT, POLR1A, SLC6A17, ZNHIT3, KRAS, SHOC2, TBCD, KDM6A, SUZ12, ITGB6, PPP1CB, RAB3GAP2, LIMK1, KDM5C, TP53RK, INSR, BRWD3, MECP2,
FIBP, YME1L1, WDR4, OTUD6B, GTF2IRD1, SIM1, SRCAP, SHANK3, BMP4, ZNF711, RFC2, IQSEC2, SLC16A2, HDAC8, DYRK1A, PKHD1, SLC9A6, KMT2E, PQBP1, SNAP29, ASNS, NUP107, RAB3GAP1, TPRKB, CDKL5,
CIT, AIP, SSR4, CLIC2, GRIN2B, KMT2D, KANSL1, STEEP1, TAF1, AP1S2, ELN, PRDX1, ITGA3, FTSJ1, EYA1, ATP6V1A, GRIA4, LMNA, PACS1, NAGLU, PAX1, PIK3R1, MPLKIP, KDM6B, HECW2,
SET, RAD21, MAN1B1, BAZ1B, PGAP1, TTI2, THOC2, JAG1, SLC12A6, MED13L, NSD1, PMM2
